Set: odontogenic
Species: Homo sapiens
Database: Harmonizome dataset GeneRIF Biological Term Annotations
Set type: biological term
Association: gene-biological term associations from literature-supported statements describing functions of genes
Measurement: association by literature curation

Genes (61):
- AMBN (ameloblastin)
- APC (APC regulator of Wnt signaling pathway)
- BCL2 (BCL2 apoptosis regulator)
- BIRC5 (baculoviral IAP repeat containing 5)
- BMI1 (BMI1 proto-oncogene, polycomb ring finger)
- BMP2 (bone morphogenetic protein 2)
- BMP7 (bone morphogenetic protein 7)
- BSG (basigin (Ok blood group))
- CAV1 (caveolin 1)
- CCND1 (cyclin D1)
- COL18A1 (collagen type XVIII alpha 1 chain)
- CTNNB1 (catenin beta 1)
- CTNNBIP1 (catenin beta interacting protein 1)
- DLL1 (delta like canonical Notch ligand 1)
- EWSR1 (EWS RNA binding protein 1)
- FGF7 (fibroblast growth factor 7)
- FGFR2 (fibroblast growth factor receptor 2)
- FHIT (fragile histidine triad diadenosine triphosphatase)
- GLI1 (GLI family zinc finger 1)
- GNAS (GNAS complex locus)
- HMGA2 (high mobility group AT-hook 2)
- HSPD1 (heat shock protein family D (Hsp60) member 1)
- IL1A (interleukin 1 alpha)
- IL1R1 (interleukin 1 receptor type 1)
- IL1RN (interleukin 1 receptor antagonist)
- IL6 (interleukin 6)
- IL6R (interleukin 6 receptor)
- JAG1 (jagged canonical Notch ligand 1)
- KDM6B (lysine demethylase 6B)
- LOXL2 (lysyl oxidase like 2)
- MDK (midkine)
- MIR15A (microRNA 15a)
- MIR16-1 (microRNA 16-1)
- MKI67 (marker of proliferation Ki-67)
- MMP1 (matrix metallopeptidase 1)
- MMP2 (matrix metallopeptidase 2)
- MMP20 (matrix metallopeptidase 20)
- MMP9 (matrix metallopeptidase 9)
- NCAM1 (neural cell adhesion molecule 1)
- NFKB1 (nuclear factor kappa B subunit 1)
- NOS2 (nitric oxide synthase 2)
- NOTCH1 (notch receptor 1)
- NOTCH3 (notch receptor 3)
- NOTCH4 (notch receptor 4)
- ODAM (odontogenic, ameloblast associated)
- PDPN (podoplanin)
- PIN1 (peptidylprolyl cis/trans isomerase, NIMA-interacting 1)
- PTCH1 (patched 1)
- SMO (smoothened, frizzled class receptor)
- SPP1 (secreted phosphoprotein 1)
- SUFU (SUFU negative regulator of hedgehog signaling)
- TIMP1 (TIMP metallopeptidase inhibitor 1)
- TLR2 (toll like receptor 2)
- TLR4 (toll like receptor 4)
- TNF (tumor necrosis factor)
- TNFRSF11A (TNF receptor superfamily member 11a)
- TNFRSF11B (TNF receptor superfamily member 11b)
- TNFSF11 (TNF superfamily member 11)
- TP53 (tumor protein p53)
- TP63 (tumor protein p63)
- VEGFA (vascular endothelial growth factor A)
